periventricular stratum of p3ZL
Mus musculus (genes given as human orthologs), Harmonizome dataset Allen Brain Atlas Adult Mouse Brain Tissue Gene Expression Profiles

Set type: tissue
Association: gene-tissue associations by differential expression of gene across tissues
Measurement: gene expression by in situ hybridization

High expression (592):
MMP20, LAPTM5, PRPF4, RDH14, TLN2, PIGV, LY96, AFP, PTGES3L, SLC37A1, GALNT5, IL13RA2, CR2, DEFB116, TRAF3IP2, AGRN, APOA5, OTP, ATAD5, EFCAB9, NAPEPLD, UCN3, AOAH, RSBN1L, SERINC4,
AP1G2, LRRC72, ECEL1, GNAT1, DLGAP5, SLC13A1, PAXX, SLC33A2, SMAD5, CTXN2, DNAJB9, CLEC4G, PRELID1, PSPN, SEMA6C, GPAT3, AGBL3, ANKRD2, AKR1C4, PDZK1, GART, ZSWIM2, EEF1D, FER1L5, GLIPR2,
OBSCN, ANGPT1, TEX44, CLEC1B, LRRC36, ZIC4, OXSR1, DYNLRB1, SULT6B1, PCDHA11, CFAP45, SHC1, BLOC1S2, SIGLECL1, UQCC2, ADAMTS15, ADSS2, ERN1, KRT8, CDH24, GNL3L, DTYMK, ZNF35, TBCK, LRFN5,
FCRLA, FBXL2, CCNC, MAPK15, PTK6, IFNLR1, IBA57, NHLRC3, USP22, UBE2E3, VAV1, EDNRA, DAB2, NOG, ZNF23, SH3KBP1, PDE6H, GAP43, KCTD10, RAD1, LRIT2, TPO, FAM217B, OR7A17, YY1,
ABRACL, SPAG16, PTH1R, SIM1, IL27RA, DAPL1, TLR9, ARHGAP19, NADK2, ZNF423, TMPO, CORO2A, EEF1G, AMIGO3, ESR2, MLST8, ADAM21, SLC5A9, C1D, SNUPN, SELP, LRRC15, CAPRIN2, C1orf54, MZF1,
PTPN11, LMBR1, L1CAM, FRMPD2, IQCB1, PARD6B, DNAH9, SPATA24, ALG6, HUWE1, ART5, OXR1, CACNG4, PUSL1, GSK3B, QPCTL, SLC38A11, EXOC3, MOSPD2, ATG4A, KDELR2, ACADSB, ZNF519, KLHL40, IFIT1,
OXT, SDHAF3, GPR50, ATP11B, FBXO43, BEX1, DDAH1, ZPBP, SLC30A10, ELF1, ATE1, IDS, DYNLT4, SYPL2, NEU2, ZNF407, MTX2, KIF6, RPN1, EPHB3, CCDC180, CTDP1, COL15A1, FIGN, MDC1,
BANK1, TM9SF1, HDX, PMCH, CBLN4, TERF2, C14orf39, ACAP1, RPL10, MUC15, NIPAL3, GPR101, GGNBP2, MAOB, MARCHF7, UBALD1, PYY, TMEM8B, PLXDC2, DPYS, SLC13A2, TECTA, PRSS36, SLC6A19, GPR4,
EXOSC6, NPHP3, ITGA8, RHBDD1, AIDA, REST, SYCP3, ACSM5, TTLL8, ATXN7L3B, CYP2J2, HPRT1, HTT, CGREF1, TGFB1, LOC100132146, HCRT, ZFR2, SLC13A5, MARCHF3, PLK4, GOT1L1, WDFY4, RAB9A, SRP72,
NKTR, UCP1, C5orf34, ZMYND19, B3GNT1, ADRA2A, IGSF23, OSBPL1A, BRCA1, KRTDAP, SCNN1A, PRKCH, TTC12, ARHGAP6, GNG2, SEC61G, SLC35B1, CHST10, ITGA2, POT1, AKR7A2, NTSR2, GPR153, CTNNA2, TMED7,
FAM8A1, PAK1IP1, MAJIN, RNASEK, ZNF25, PGLYRP3, TNFRSF8, WDR47, CSPP1, BNC1, RAI14, SART1, TRO, SLC16A9, BATF, RCN1, FAM20B, ATG5, ADGRG6, UNC93A, TOX3, JAM2, ZNF667, WSB1, RNF224,
TRMT1, IL36R, MGAT5B, ALDOB, TSPAN32, NEU4, OTOS, CR1L, USP53, CEACAM20, TAS2R41, MRGPRE, KREMEN2, TAS2R16, PTBP2, EFCAB5, MOSMO, MORC3, TMX1, FARP1, CNN2, RPL31, CDC14B, SLC15A5, ALK,
SARS1, GPC1, TRA2B, CAMSAP1, PAM, IQCF1, ADRA2B, ARVCF, YBEY, SLITRK6, SRSF3, COL22A1, MICOS13, CLEC4M, SLC49A4, ARHGAP4, SMARCA5, ITPRID1, CLCN5, RDH12, EED, CNGA4, ASB15, SENP6, ALDH4A1,
MARK4, ATP2C1, BBS1, DPYSL5, FADS2, NKAPD1, WDR45, AVP, DEDD, RBM45, ANKRD65, GRTP1, ADGRG1, SLC35F2, DDHD1, UNC80, PNMA5, DKK2, ATP13A5, ASPM, KCNH6, NCOA5, SLC16A5, SUPT6H, ALDH1A3,
NTPCR, CLPP, RAB3C, KCNIP4, CERT1, MARCO, ATP7A, SARAF, GALNS, LARGE2, RHOC, PCDHA1, CLDN22, MYEF2, OIT3, TMX4, DNAJC10, RSPH14, CFAP77, PACC1, MED12L, ATP1B4, HACD4, RPS8, RPL35,
PPP2CB, PRPF6, CHAC1, ABHD8, TMEM222, PMS2, FOXD4, ZMYND15, F8, LRTM2, CANX, GYS2, CFAP54, PFDN5, TM7SF2, HERC1, PUS7, KIRREL2, PTGER1, COMMD8, ZC3H10, ZAP70, FAH, WFDC5, IL17D,
GLB1L, ZNF267, HERC2, KLKB1, SPMIP9, DNAH1, DHX9, RAC2, PRPF19, CHKA, LBX1, CSN2, TKT, CYP1A1, FGFR3, SFXN1, ANKRD34C, UTS2, ASL, MCFD2, ATOH1, POPDC3, MTNAP1, OR51B6, DOK2,
CD3D, ALOX15, RAB39B, SLC43A3, ITGA1, INTS3, UBE2Z, CERS5, TM7SF3, CCDC136, PEX2, RPAIN, SPMAP1, ATP10A, CAPN6, CHAF1B, HMMR, PGRMC1, ZNF280D, CFAP43, CFAP52, FKTN, PRKAR1B, RGS5, ANKRD23,
PRDX4, TFAP2E, CLCA2, ICA1L, TENT5A, TRIM40, CDH7, BAHCC1, NFATC3, ADCY7, OC90, FBN2, HEMGN, ARHGAP27, KIAA1328, GDPD3, MS4A8, SPEF2, ZFP57, GPLD1, MAP3K21, STARD6, EVL, EPM2AIP1, VRK1,
BTNL2, IPO9, C3AR1, FBXO10, PDP2, TGDS, PDGFRA, CEP170, NLRP9, CRYL1, PNPLA1, MAK, XIRP2, GDF2, UTP14C, FHL1, ZNF226, GABRG3, FLNB, FRAS1, PRMT2, SLC29A1, SPAG7, CALB2, MRGPRD,
OS9, KCNC2, COX19, LOC152586, RSPH3, GATC, NSG2, SPON1, GPM6A, ILK, HSPA5, NTAQ1, PCDHA3, SSR4, CUTC, CALCR, GUF1, MORF4L1, ZNF579, GPX3, FAM53C, TRHR, GOLT1A, CENPU, WDR64,
CIB2, TSKU, CHD8, TBC1D8B, ALX3, RGN, TMEM41A, CPA4, POLR1D, TMEM164, TRIP6, LAMP3, GUSB, PLD5, SOX2, HSPA13, ATL1, AXIN2, TOX, RCN2, CCL24, FTSJ3, AKAP7, ORMDL1, FABP3,
BCL3, SNORC, NPEPPS, CYP21A2, CISH, GNS, DICER1, GDPD5, PTPRH, ARL4A, LIMK1, SWI5, HYOU1, VSIG10L, TSR2, GSPT2, CCDC134, MAGOHB, PYROXD2, ZFP64, DSG4, NXPH1, C17orf67, CD200, OR8H1,
PXK, ZC4H2, ZDHHC24, DDX55, TFR2, RIMKLB, AJAP1, RCHY1, TAF1, SOCS6, BEX4, SLF1, SYCE3, CYBB, PSME1, NCOA3, ZFYVE27

Low expression (519):
HLTF, DIO3, C8orf58, TMEM60, TNNI3K, RNF19A, CHIT1, ZBTB11, REN, TTC16, ZFP37, B3GNT3, ECRG4, F2RL3, MZT1, GPR143, PDLIM4, S100A14, PLSCR5, ARMC3, NAPRT, SPATA3, GPR18, TFDP2, HYKK,
SCFD2, NAPSA, POLR2H, SLC37A4, LIAT1, MFSD8, CD40LG, HMGCL, TNFSF12, FHIP1A, TAAR2, APOA4, KLHL27, MED26, CPA2, MRPL24, DHDH, GARIN5B, ARL6IP6, PHLDA2, OSR1, ARHGAP15, SERTAD3, OR1L8, LRRN4,
KLHL6, DEF6, CLEC12B, TMEM135, RBAK, SNX17, PGAP3, CFAP70, NR6A1, GK5, ACSM4, NMRK2, KLC3, OLFM4, CTBS, UBAC1, TAS2R14, HAPLN1, SLC22A25, ZNF672, KLB, THOP1, BARX1, USB1, MAMDC2,
TAMM41, CYB5D2, ARHGEF19, MATCAP1, MYORG, MMP2, ADAMTSL5, CD226, MRPS6, STAB2, RBPJ, TTC23, MRO, VNN1, GPRC6A, SIGMAR1, CD22, MAGEB18, ZC3H4, HYAL2, PSMB10, ALOX12B, HARBI1, TMEM37, MZB1,
CCDC33, SLC7A2, SLC25A53, SLC60A2, DRC9, THAP12, PRAM1, CCHCR1, UQCRQ, PPP4R3B, IGFN1, LRRC56, KRT76, NETO2, APOBEC2, CLN8, B3GNT4, FOXRED2, ZNF710, IGFBP6, IKZF5, KIF9, ST8SIA5, FBXO47, GORAB,
HSPB1, DPM2, CENATAC, ERF, MTPAP, SPTY2D1, MS4A5, ITPKA, TBC1D22A, TC2N, LAMTOR3, OR6B1, TAF5L, ADAD1, GFRA4, POLDIP2, BZW2, LY6G5C, ALG1, C2orf76, CABCOCO1, ZBP1, LOC100129520, PIGC, C2orf69,
PEX26, CYP27B1, TOMM34, TUT4, NEIL3, RNF181, RXFP4, GNA13, PSENEN, DUOXA2, PRICKLE3, CLEC16A, ATAD2, INTS6L, PIGO, DHPS, FUT1, ZC3HAV1L, UBIAD1, DTWD1, TMEM140, ACTC1, TAF2, CCR1, STYK1,
HPD, CD7, ULK1, CPN2, CCDC174, MRC2, RBM46, METTL24, GTF2E2, MLXIP, TTC9B, HMGCLL1, CBY2, C8B, NUFIP1, FAM90A1, LYSET, AOPEP, DIAPH1, POLR3G, CCL2, RIBC1, SPATA18, GPR157, DLGAP2,
OSTF1, MMP8, NPPC, STMND1, RASL11B, DUSP29, FKBP7, RBM26, BCL9L, SLC25A21, URB1, AIFM1, INSM2, MAGEA10, VSIG4, ARL5B, CCR8, PP2D1, ZNF22, ABCB6, POP1, CFL1, KCNC3, FBXO16, TNNI2,
KATNIP, SF3B3, RRAGD, LRRK1, RAB32, NQO2, RAMAC, CCDC93, CHDH, PSKH1, C15orf61, TMEM42, ADTRP, SF3B4, SLC30A8, C16orf78, GBP6, SLC28A2, LIN28A, POMT1, SCTR, POFUT1, NASP, OCSTAMP, GSTM5,
RAPGEF5, TAAR6, TRMT13, HOXC13, EIF1AX, ITGB4, DNAI1, CALN1, PADI3, PSPH, MTMR2, NCAPD2, ACTL7A, ZNF282, AP5Z1, TTN, ABHD17A, MEIOC, DMRT2, FAM228B, DSN1, ANKLE1, TUFT1, VWA3B, ZNF580,
PHOSPHO1, TLX3, ZBTB43, GLRX3, C8A, ABLIM2, EPOP, ADAM32, NIFK, PEAR1, CELA2A, MYOC, ATP6V1G3, PEX5L, FBXO40, LDHC, PCGF3, GCNT3, RNF157, PAX2, GPR150, CFAP184, PYCR1, KCNA1, CAMK2G,
SLC35D4, MYO5B, OAZ3, ERICH6B, CANT1, MLXIPL, BFSP1, CPS1, TEP1, RPF1, TBC1D2, MRE11, IER5, TOMM40, CARNS1, ZSCAN12, TUSC1, SEPTIN6, ZNF316, CRB2, MYBL2, RCOR1, GFY, CFAP251, ASGR1,
CYP2C8, SMAD3, NDUFV1, MRPL11, SCRT1, PPP1R14D, PXMP4, SEC14L4, ZBTB18, SHPK, KLHL42, POP5, UGT2A3, RANBP3, TASL, BCL2L15, CNGA1, GRHPR, ENDOV, APOOL, BRI3, AGBL1, FAF1, CCNG2, CSTPP1,
OLIG2, FCSK, MAN2A1, ARL13A, RNF126, MAX, OMD, MYBPHL, C11orf86, PLA2G4B, LIFR, FITM2, THOC2, PPM1L, TLR6, TECRL, PROS1, PHF10, C1QTNF5, RNF182, GINS3, SIAH2, FBXO27, MBD1, POLR1F,
VMP1, AIRE, ACTA1, TGIF2, BAZ1A, TBP, ZNF559-ZNF177, CYP4A11, WDR73, PRKD1, UPK1B, DESI2, FPR2, ZAR1, TBC1D12, RIPK1, UBXN11, STPG3, NPM2, PDZK1IP1, MFAP1, SELENOK, NFKBID, PTPRE, TFAP2A,
PSD4, WDR70, AADACL4, WDR19, LALBA, COIL, PACRG, C12orf42, CSRNP1, ARFRP1, EHD1, OR1M1, MCTS1, JAK1, DEPDC1, LEFTY1, TYW5, SCUBE1, ECM2, LRRC39, HAUS3, GRIA3, TMEM101, IL12B, KCNAB3,
RBM22, SLC7A14, PRM3, CENPO, SMCO2, PABPC1L, MSH3, CIAPIN1, IKZF2, IL33, COQ8A, ENPP2, TSC22D2, GPR174, TET1, FBXO2, NUDT5, EIF1AD, SPRY3, EPHA2, RAP1GAP2, CRYGD, LRRC14B, FBXO24, CD8A,
HERPUD2, RAB39A, ZNF469, THRSP, TNFRSF25, TM4SF4, RDM1, IFI16, KCNG4, GPAM, SLC41A2, TTBK1, XPOT, CRLF1, TAP1, RAB2B, LRRC10B, COMMD2, ARID4B, SKIC3, MMP24, MBD3, ANKRD12, RAB33B, SAMD4B,
RAB4B, NAPA, IL10RA, FAM163B, SLC35F6, C19orf18, RAB11B, PGAP6, MAD2L2, UBE2I, ADCY9, LAMP5, NCOA2, ZBTB45, METRNL, BCDIN3D, CDX4, HES2, GK, PRXL2C, GLCCI1, ANKRD29, CRTAM, C8orf33, HTRA1,
OTOP1, HAUS7, MIOX, HOXC8, SCMH1, CPLX1, F13B, RPUSD1, GPR6, MCC, ME3, MBLAC2, RAB11FIP4, ICAM4, TAF7L, PABPN1L, LZTS2, ATP5MF-PTCD1, ESF1
